Organism: Schizosaccharomyces pombe
Source: Gene Ontology annotations
Aspect: biological process
Evidence codes: IBA biological aspect of ancestor; IMP mutant phenotype

Genes annotated directly (3):
- ark1 (aurora kinase): involved in, IMP PMID:21920317
- mph1 (dual-specificity protein kinase Mph1): involved in, IBA
- mad2 (mitotic spindle checkpoint protein Mad2): involved in, IMP PMID:21920317

Further genes annotated to more specific terms (2):
- spc7 (outer kinetochore KNL network protein, KNL-1 family member, blinkin, Spc7)
- bub1 (protein kinase Bub1)

GO term: meiotic spindle assembly checkpoint signaling
A signal transduction process that contributes to a meiotic spindle assembly checkpoint, that delays the metaphase/anaphase transition of a meiotic cell cycle until the spindle is correctly assembled and chromosomes are attached to the spindle.
Identifier: GO:0033316
Synonyms: meiotic spindle assembly checkpoint; signal transduction involved in meiotic spindle assembly checkpoint
Parent terms: is a meiotic spindle checkpoint signaling; is a spindle assembly checkpoint signaling
Child terms with annotated genes: meiosis I spindle assembly checkpoint signaling (3)
